# transcription cis-regulatory region binding (GO:0000976)

Organism: Gallus gallus
Source: miEAA, GO Annotations indirect mature

microRNAs (1):
- gga-miR-375
